Organism: Drosophila melanogaster
Source: Gene Ontology annotations
Aspect: biological process
Evidence codes: HGI high-throughput genetic interaction; IBA biological aspect of ancestor; IDA direct assay; IGI genetic interaction; IMP mutant phenotype

Genes annotated directly (24):
- Alk (Anaplastic lymphoma kinase): involved in, IMP PMID:21949657
- ave (aveugle): involved in, IDA PMID:16600912; IMP PMID:29066538
- Cdc37 (Cell division cycle 37): involved in, HGI with Dsor1 PMID:24643257
- cnk (connector enhancer of ksr): involved in, IDA PMID:15660123; IDA PMID:16600912; IMP PMID:29066538
- drk (downstream of receptor kinase): involved in, IMP PMID:23878397
- Egfr (Epidermal growth factor receptor): acts upstream of, IDA PMID:9531530
- ksr (kinase suppressor of ras): involved in, IGI with Raf PMID:11850406; IDA PMID:16600912; IDA PMID:29433126
- Lnk (Lnk): involved in, IMP PMID:20333234
- M1BP (Motif 1 Binding Protein): involved in, HGI with Dsor1 PMID:24643257
- Pde8 (Phosphodiesterase 8): involved in, IMP PMID:23509299; IBA
- PDZ-GEF (PDZ domain-containing guanine nucleotide exchange factor): involved in, IGI with Raf PMID:12370312; IGI with rl PMID:12370312; IGI with Dsor1 PMID:12370312
- Pvr (PDGF- and VEGF-receptor related): involved in, IDA PMID:15457211; IMP PMID:23878397; IMP PMID:25749252
- Raf (Raf oncogene): involved in, HGI with Ras85D PMID:24643257
- Rap1 (Rap1 GTPase): involved in, IMP (part of torso signaling pathway) PMID:15723799
- Ras85D (Ras oncogene at 85D): involved in, IDA PMID:11850406; IMP PMID:12175485; IDA PMID:16600912; IMP PMID:23878397
- sNPF (short neuropeptide F precursor): involved in, IMP PMID:18344986
- sNPF-R (short neuropeptide F receptor): involved in, IMP PMID:18344986
- spg (sponge): involved in, IMP (part of positive regulation of sevenless signaling pathway) PMID:23747680
- spi (spitz): involved in, IDA PMID:9531530
- Src42A (Src oncogene at 42A): involved in, IDA PMID:15660123
- step (steppke): involved in, IMP PMID:23549788
- Usp47 (Ubiquitin specific protease 47): involved in, IGI with rl PMID:27552662
- Vav (Vav guanine nucleotide exchange factor): involved in, IMP PMID:14555990
- vn (vein): involved in, IDA PMID:9531530

GO term: positive regulation of ERK1 and ERK2 cascade
Any process that activates or increases the frequency, rate or extent of signal transduction mediated by the ERK1 and ERK2 cascade.
Identifier: GO:0070374
Synonyms: positive regulation of ERK1 and ERK2 signaling pathway; positive regulation of ERK1 and ERK2 signalling pathway; positive regulation of ERK1/2 cascade; up regulation of ERK1 and ERK2 cascade; up-regulation of ERK1 and ERK2 cascade; upregulation of ERK1 and ERK2 cascade
Parent terms: is a positive regulation of MAPK cascade; is a regulation of ERK1 and ERK2 cascade
Regulates: positively regulates ERK1 and ERK2 cascade
